TTC32 (Homo sapiens): relations recorded in curated interaction databases

TTC32 interacts with ARID3A (IntAct/BioGRID) [PMID 25416956]; ATXN7L1 (IntAct/BioGRID) [PMID 24981860]; BAG3 (BioGRID) [PMID 23824909]; FBF1 (IntAct/BioGRID) [PMID 25416956]; MAGED1 (IntAct/BioGRID) [PMID 25416956]; MYOG (IntAct/BioGRID) [PMID 21516116]; NCAPH2 (BioGRID) [PMID 21516116]; PRDM14 (IntAct/BioGRID) [PMID 25416956]; TRIM39 (IntAct/BioGRID) [PMID 25416956]; TXN2 (IntAct/BioGRID) [PMID 32296183]; ZNF18 (IntAct/BioGRID) [PMID 25416956, 31515488]; ZNF219 (IntAct/BioGRID) [PMID 25416956].